# PITX2 (human) (part 1 of 2)

Organism: Homo sapiens
Source: Enrichr library TRANSFAC and JASPAR PWMs
Set type: genes with a predicted binding motif of a transcription factor near the promoter
Resource: http://jaspar.genereg.net/html/DOWNLOAD/

Genes (3525):
MARCHF10, SEPTIN12, SEPTIN14, MARCHF2, A2ML1, A4GNT, AAAS, AANAT, ABCA13, ABCA8, ABCB10, ABCC10, ABCC12, ABCD4, ABCE1, ABCF1, ABCG2, ABHD13, ABHD16A, ABHD17A, ABHD17C, ABHD2, ABR, ABRAXAS2, ACACA,
ACACB, ACADL, ACAP2, ACAT1, ACBD4, ACBD5, ACER1, ACLY, ACMSD, ACOT6, ACOX1, ACP2, ACP3, ACR, ACRBP, ACRV1, ACSBG1, ACTL6B, ACTN2, ACTN4, ACTR1A, ACTR3B, ACTR5, ACY1, ACYP1,
ADA2, ADAM10, ADAM2, ADAM32, ADAM33, ADAMTS13, ADAMTSL1, ADAR, ADAT1, ADCK1, ADD1, ADD3, ADGRF4, ADGRV1, ADH5, ADH7, ADIPOR2, ADNP, ADPRM, ADRA1A, ADRB3, ADSL, ADSS2, AEBP2, AEN,
AFAP1, AFDN, AFF2, AFF3, AGA, AGAP2, AGBL1, AGFG1, AGFG2, AGO2, AGR2, AGR3, AGRP, AHCY, AHSP, AICDA, AIP, AK2, AK3, AKAP14, AKAP19, AKR1A1, AKR1B10, AKR1C2, AKTIP,
ALAS1, ALDH16A1, ALDH2, ALDH4A1, ALDH7A1, ALDOA, ALG10B, ALG13, ALG1L2, ALG3, ALKBH6, ALOX15, ALOX15B, ALPI, ALYREF, AMACR, AMELX, AMER3, AMIGO2, AMPD3, AMT, AMTN, AMZ2, ANAPC16, ANAPC5,
ANGEL2, ANGPT4, ANK2, ANKLE2, ANKRD16, ANKRD26, ANKRD30B, ANKRD31, ANKRD33, ANKRD34A, ANKRD34C, ANKRD35, ANKRD54, ANKRD6, ANKRD7, ANKUB1, ANO6, ANTKMT, ANXA3, ANXA6, ANXA8, ANXA8L1, ANXA9, AOAH, AOPEP,
AP1G1, AP1M1, AP1M2, AP2M1, AP2S1, AP3D1, AP3S2, APBA3, APC, APC2, APH1A, APLP1, APOBEC1, APOBEC3F, APOC4, APOL2, APOM, AQP1, AQP3, AQR, ARAF, ARAP2, ARF3, ARF5, ARGFX,
ARHGAP24, ARHGAP31, ARHGAP39, ARHGAP8, ARHGDIA, ARHGEF15, ARHGEF18, ARHGEF19, ARHGEF35, ARHGEF37, ARHGEF38, ARHGEF39, ARHGEF6, ARHGEF7, ARID1A, ARID3B, ARID5A, ARIH2, ARIH2OS, ARL1, ARL10, ARL11, ARL17A, ARL17B, ARL2BP,
ARL6IP1, ARL8A, ARL8B, ARL9, ARLN, ARMC1, ARMC2, ARMC9, ARNT, ARPC1B, ARPC2, ARPP21, ARRDC3, ARSL, ART3, ASAP1, ASB11, ASB14, ASB5, ASCC1, ASGR1, ASIP, ASNS, ASPM, ASZ1,
ATAD2B, ATCAY, ATE1, ATF1, ATF3, ATF7IP, ATG2A, ATG4A, ATG4C, ATG4D, ATG5, ATL3, ATP13A1, ATP1B2, ATP5F1B, ATP5F1C, ATP5F1E, ATP5IF1, ATP5MC1, ATP5MC2, ATP5MGL, ATP5PF, ATP6AP1, ATP6V0E2, ATP6V1C1,
ATP6V1E1, ATP6V1E2, ATP6V1G3, ATP6V1H, ATP8A2, ATRN, ATXN10, ATXN2L, ATXN3L, ATXN7L1, AUH, AURKC, AVP, AWAT1, AWAT2, AXDND1, AXIN2, AXL, AZI2, AZU1, B3GALNT2, B3GAT3, B3GNT3, B3GNT8, B3GNT9,
B4GALNT2, B4GALT3, B4GALT5, B9D2, BAAT, BABAM1, BACE1, BAG6, BAIAP2L1, BAK1, BAMBI, BANP, BAX, BAZ1B, BBC3, BBLN, BBS10, BCAR1, BCAT1, BCKDK, BCL2L13, BCL6, BCL7B, BCO1, BCO2,
BCORL1, BCS1L, BDH1, BDP1, BECN1, BEND7, BEST3, BEX4, BFSP1, BIRC3, BIRC8, BLOC1S1, BMERB1, BMPR2, BNIP1, BOLA1, BORCS5, BORCS7, BPGM, BRCA2, BRD4, BRDT, BRF1, BRF2, BRICD5,
BRK1, BRME1, BROX, BSPH1, BTBD16, BTN1A1, BTN2A2, BTN3A2, BZW2, C10orf53, C10orf62, C10orf71, C11orf16, C11orf86, C11orf96, C12orf76, C14ORF184, C14orf93, C15orf61, C16orf46, C16orf54, C17orf78, C19orf25, C19orf33, C19orf38,
C19orf44, C19orf47, C19orf53, C1GALT1C1, C1orf115, C1ORF15-NBL1, C1orf174, C1orf198, C1orf210, C1orf216, C1orf53, C1orf74, C1orf87, C1QL2, C1QTNF1, C2, C20orf141, C20orf173, C22orf15, C22orf23, C2CD4A, C2CD4D, C2orf76, C4A, C4BPB,
C5AR1, C5AR2, C5orf24, C6, C6orf132, C6orf52, C7, C7orf33, C8orf76, C9orf152, C9orf50, CA10, CA11, CA5A, CABP1, CABYR, CACNA1A, CACNG2, CADM2, CALCOCO1, CALML6, CAMK2G, CAMKK2, CAMSAP3, CAND1,
CAPG, CAPN1, CAPN12, CAPN14, CAPN3, CAPS, CAPZB, CARHSP1, CARMIL1, CARMIL2, CARNMT1, CARNS1, CARS1, CASC3, CASP10, CASP6, CASP8, CASP8AP2, CASS4, CASTOR3P, CASZ1, CATIP, CATSPERE, CATSPERG, CAV2,
CAV3, CAVIN1, CBFA2T2, CBLC, CBR3, CBX5, CBY3, CC2D1A, CC2D2A, CCAR1, CCDC106, CCDC117, CCDC12, CCDC124, CCDC144NL, CCDC149, CCDC15, CCDC169, CCDC170, CCDC174, CCDC32, CCDC40, CCDC43, CCDC51, CCDC59,
CCDC74A, CCDC74B, CCDC8, CCDC87, CCDC89, CCDC9, CCDC90B, CCL15, CCL26, CCNB3, CCNC, CCND3, CCNQP1, CCNY, CCR1, CCR3, CCT6A, CCT8, CCT8L2, CCZ1, CCZ1B, CD109, CD14, CD160, CD19,
CD1C, CD244, CD300E, CD300LD-AS1, CD300LF, CD36, CD3E, CD47, CD52, CD59, CD6, CD63, CD69, CD70, CD79A, CDC20, CDC25C, CDC42EP2, CDC42EP3, CDH1, CDH17, CDH18, CDH9, CDK1, CDK11A,
CDK11B, CDK2, CDK20, CDKL3, CDKL5, CDKN1A, CDKN2B, CDKN2D, CDS2, CDX1, CDYL2, CEACAM1, CEACAM19, CEL, CELA2A, CELA3A, CELA3B, CELF1, CELF2, CELF5, CELF6, CENPA, CENPE, CENPF, CENPH,
CENPL, CENPM, CENPS, CENPS-CORT, CENPV, CEP126, CEP135, CEP162, CEP164, CEP85, CEP85L, CEP89, CERS2, CERS4, CERS5, CES5A, CETN1, CFAP107, CFAP141, CFAP221, CFAP300, CFAP44, CFAP68, CFAP74, CFAP91,
CFAP96, CFH, CFHR3, CFL2, CFLAR, CFP, CGAS, CHADL, CHAF1B, CHCHD5, CHCHD7, CHD2, CHD3, CHD8, CHEK1, CHLSN, CHMP4A, CHMP4B, CHP2, CHRM5, CHRNA1, CHRNA10, CHRNA3, CHRNA6, CHST10,
CHST5, CHST6, CHTOP, CIAO3, CIDEC, CIZ1, CKAP5, CKLF, CKLF-CMTM1, CKMT2, CLASP2, CLDN10, CLDN7, CLDND1, CLDND2, CLEC17A, CLEC18B, CLEC18C, CLEC3A, CLEC4C, CLEC4D, CLEC4E, CLEC4F, CLINT1, CLIP1,
CLK2, CLNS1A, CLOCK, CLP1, CLPB, CLPSL1, CLPX, CLTB, CMBL, CMTR1, CMTR2, CNBD2, CNGA1, CNGA3, CNGB3, CNIH3, CNN2, CNN3, CNNM1, CNNM3, CNP, CNPY1, CNPY2, CNR1, CNTNAP1,
CNTNAP4, COA7, COASY, COG5, COG7, COIL, COL16A1, COL25A1, COL26A1, COL4A4, COL6A5, COL8A1, COL9A1, COLGALT1, COMMD10, COMMD7, COMTD1, COPB1, COPRS, COPS2, COPS3, COPS4, COPS6, COQ10A, COQ3,
COQ4, COQ5, COQ6, COQ7, CORO1A, CORO2B, CORO7, CORO7-PAM16, CORT, COX11, COX15, COX4I2, COX5A, COX6A1, COX6B1, COX6C, COX7B, CPA1, CPA5, CPE, CPLANE2, CPM, CPNE1, CPNE3, CPPED1,
CPSF2, CPSF6, CPSF7, CPT1B, CR2, CRB3, CRCP, CRCT1, CREB5, CREBL2, CREBZF, CREG2, CREM, CRIPTO, CRISPLD2, CRTC1, CRYBB2, CRYGA, CRYGC, CRYZ, CS, CSE1L, CSF1, CSF3R, CSGALNACT1,
CSHL1, CSMD1, CSN1S1, CSNK1G2, CSPG4, CSRNP2, CSRNP3, CST6, CSTPP1, CT45A1, CT45A5, CT62, CTAG1B, CTBP2, CTF1, CTHRC1, CTLA4, CTNND1, CTNS, CTPS2, CTSB, CTSF, CTSS, CTSW, CTTNBP2,
CUL2, CUL5, CUTC, CWC25, CWF19L1, CXCL1, CXCL17, CXorf66, CYB5R3, CYBC1, CYBRD1, CYFIP1, CYP21A2, CYP2A13, CYP2A6, CYP2C18, CYP2C9, CYP2D6, CYP2F1, CYP4F11, CYP4Z1, CYTH2, CYTH4, DAB2, DAB2IP,
DAG1, DAND5, DAPK1, DARS2, DBI, DCAF12L1, DCAF4, DCAF4L1, DCAF4L2, DCAF7, DCAF8, DCHS2, DCK, DCLK2, DCLK3, DCLRE1A, DCP1A, DCPH1, DCPS, DCST1, DCTN1, DDAH1, DDB2, DDC, DDHD1,
DDIAS, DDRGK1, DDX19A, DDX19B, DDX27, DDX28, DDX39A, DDX39B, DDX4, DDX41, DDX43, DDX46, DDX47, DDX52, DDX55, DDX60L, DEDD, DEFA6, DELE1, DENND1C, DENND2A, DENND2D, DENND5A, DEPDC5, DERL1,
DEUP1, DGCR8, DGLUCY, DHDDS, DHPS, DHRS13, DHRS4L2, DHX15, DHX16, DHX34, DHX37, DHX9, DIDO1, DIMT1, DIO1, DIP2B, DIPK1B, DKK2, DKK4, DKKL1, DLC1, DLG1, DLG2, DLG3, DLGAP1,
DLST, DMAC1, DMD, DMKN, DMRTC1, DMRTC1B, DMWD, DMXL1, DNA2, DNAAF11, DNAAF2, DNAAF4, DNAH2, DNAJA2, DNAJA3, DNAJB12, DNAJB13, DNAJB4, DNAJC11, DNAJC28, DNASE2, DNHD1, DNM1L, DNM2, DNMT1,
DOCK8-AS1, DOHH, DOK1, DOK2, DONSON, DOT1L, DPEP2, DPF1, DPF2, DPH5, DPM3, DPP8, DPP9, DPPA2, DPPA3, DPPA4, DPPA5, DPRX, DPY19L1, DPYS, DRAM1, DRC12, DRG2, DROSHA, DSG3,
DSN1, DSP, DTD1, DTHD1, DTNA, DTWD2, DTX2, DUS3L, DUSP11, DUSP13B, DUSP18, DUSP26, DUSP4, DXO, DYNC2I2, DYNLL1, DYNLRB1, DYNLT2B, DYNLT5, DZIP1, E2F6, E4F1, EAPP, ECE1, ECM1,
ECM2, ECSCR, ECT2, EDEM2, EDNRB, EEF1AKMT2, EFCAB3, EFHB, EFHC1, EFL1, EFNA3, EGF, EGFLAM, EGLN2, EHD3, EID1, EIF1, EIF1AX, EIF2AK1, EIF2B1, EIF2B2, EIF2D, EIF2S2, EIF3C, EIF3CL,
EIF3F, EIF3G, EIF4A2, EIF4A3, EIF4EBP3, EIF4ENIF1, EIF4G1, EIF4G3, EIF5A, ELAVL1, ELAVL2, ELF1, ELF3, ELL, ELL3, ELMOD3, ELOC, ELOF1, ELOVL1, ELSPBP1, EMC1, EMC4, EMC7, EMILIN1, EML2,
EMP1, EMSY, EN2, ENG, ENHO, ENKUR, ENSA, ENTPD1, ENTREP1, EP400, EPB41L5, EPCAM, EPG5, EPHA2, EPHA7, EPHX3, EPM2A, EPOR, EPRS1, EPS15L1, EPS8L1, ERBB3, ERC2, ERCC1, ERCC2,
ERG, ERICH5, ERN2, ERVFRD-1, ERVV-2, ESCO1, ESS2, ETHE1, ETS1, ETV1, ETV3L, ETV5, EVA1B, EVI5, EVI5L, EVPL, EXOC3-AS1, EXOC4, EXOC7, EXOSC10, EYA3, EYA4, EZH2, F12, F2,
FABP6, FADS3, FAM107A, FAM110A, FAM110B, FAM110D, FAM114A1, FAM117A, FAM117B, FAM120A, FAM13B, FAM149B1, FAM153A, FAM153CP, FAM162B, FAM167B, FAM169BP, FAM177A1, FAM178B, FAM180B, FAM186A, FAM186B, FAM187B, FAM193A, FAM193B,
FAM209B, FAM216A, FAM216B, FAM222B, FAM32A, FAM47A, FAM47C, FAM90A1, FAM9A, FANCD2, FANCD2OS, FARSB, FASLG, FASTKD5, FAT3, FAU, FAXDC2, FBF1, FBLIM1, FBLN2, FBXL18, FBXL19, FBXL20, FBXL21P, FBXL3,
FBXL4, FBXO17, FBXO24, FBXO3, FBXO31, FBXO40, FBXO42, FBXO43, FBXO47, FBXO5, FBXO8, FBXO9, FBXW9, FCAR, FCER2, FCGR3A, FCGRT, FCHO1, FCHO2, FCN2, FCN3, FDFT1, FDPS, FEN1, FGD4,
FGF11, FGF14, FGF20, FGF6, FGFR1, FGL2, FICD, FIGNL1, FIMP1, FITM1, FKBP11, FKBP14, FKBP1A, FKBP5, FKBP6, FKBP7, FKBPL, FLJ25363, FLJ44635, FLNB, FLYWCH1, FMOD, FMR1, FMR1NB, FN1,
FN3KRP, FNBP1L, FNBP4, FNDC3A, FOLR1, FOLR3, FOSB, FOXE3, FOXJ2, FOXP3, FPR2, FRAT1, FREM2, FRMD4A, FSD1, FSD1L, FSHR, FTHL17, FUT2, FUT5, FUT6, FUZ, FXR2, FYB1, FZD2,
FZD6, FZD9, FZR1, G6PC3, G6PD, GABARAPL1, GABPB2, GABRA1, GABRG2, GAD2, GADD45GIP1, GALC, GALK1, GALK2, GAR1, GARIN1A, GARIN3, GARRE1, GC, GCAT, GCDH, GCH1, GCNT1, GCNT2, GCNT7,
GDF15, GDPD1, GDPD4, GEMIN2, GET1, GET3, GGCX, GGNBP2, GGTLC1, GH1, GHDC, GHRH, GIGYF2, GINS3, GIPC2, GIPC3, GJA4, GJB1, GJC1, GJD3, GJD4, GLA, GLB1, GLI2, GLIS3,
GLMP, GLO1, GLOD4, GLOD5, GLRA3, GLRX2, GLT1D1, GLT6D1, GLT8D1, GLTPD2, GLYCTK, GMEB1, GMFG, GMNN, GMPR2, GMPS, GNA11, GNAI2, GNAL, GNB2, GNE, GNG4, GNGT2, GNPDA1, GNPDA2,
GNPTAB, GNRH1, GNRH2, GOLGA3, GOLGA6L6, GOLGA7, GON4L, GOPC, GORAB, GORASP2, GOT1L1, GP2, GP6, GPAA1, GPANK1, GPAT4, GPATCH1, GPATCH2, GPATCH2L, GPC3, GPCPD1, GPI, GPKOW, GPLD1, GPN3,
GPR155, GPR160, GPR174, GPR19, GPR34, GPR4, GPR50, GPR61, GPR63, GPRASP3, GPRC6A, GPX4, GRAP2, GRB2, GRHL3, GRIPAP1, GRK1, GRM5, GRM6, GRP, GSPT1, GSPT2, GSTK1, GSX2, GTF2H2,
GTF2H3, GTF2I, GTF2IRD1, GTF3C5, GTF3C6, GTPBP1, GUCA1B, GUCA1C, GUF1, GUSB, GYG2, GZMM, H1-3, H1-5, H1-7, H2AC16, H2BC12, H2BC26, H2BC8, H3-3A, H3-5, H4C14, HACD1, HACE1, HACL1,
HAO2, HAP1, HAPLN2, HARS1, HARS2, HAS3, HASPIN, HAT1, HAUS1, HAUS4, HAUS5, HAUS6, HBG2, HBQ1, HCFC1R1, HCK, HCRT, HCST, HDAC5, HDGF, HDHD2, HDHD3, HDHD5, HDIP1, HEMK2,
HEPACAM2, HEPH, HERC2, HERPUD1, HEXB, HEXIM2, HFE, HHAT, HID1, HIF3A, HIPK1, HIPK4, HLA-DQA1, HLA-DQA2, HLA-DRA, HLA-DRB1, HLA-E, HM13, HMBS, HMGCL, HMHB1, HMMR, HMOX2, HMSD, HNF4A,
HNMT, HNRNPK, HNRNPL, HNRNPM, HOMER3, HOOK2, HORMAD1, HOXA3, HOXB13, HOXB9, HOXC11, HOXC6, HOXD8, HPD, HPGDS, HROB, HSD11B1, HSD3B1, HSD3B2, HSPA9, HSPB1, HSPB8, HSPH1, HTR1F, HTR3B,
HTR3C, HTR3E, HUNK, HUS1, HVCN1, HYAL1, IBTK, ICAM1, ICAM2, ICE1, ICE2, ICMT, IDE, IDNK, IER3IP1, IFI16, IFI27, IFI35, IFITM3, IFNGR2, IFNK, IFNL1, IFNLR1, IFT20, IFT22,
IFT43, IFT46, IFT57, IFT70B, IFTAP, IGDCC3, IGF1, IGF2, IGFBP4, IGFBP7, IGFL4, IGFLR1, IGHMBP2, IGSF10, IGSF8, IHO1, IL12RB2, IL13RA1, IL15RA, IL17RD, IL17RE, IL2, IL24, IL27RA, IL2RA,
IL2RB, IL31, IL32, IL37, IL3RA, IL4, IL4I1, IL7, IL9R, ILF3, IMMT, IMP3, INAFM1, ING1, ING5, INHBC, INPP1, INPP5A, INSIG2, INSL3, INSL6, INSYN2B, INTS10, INTS13, INTS4,
INTS5, IP6K1, IPO11, IPO5, IPO9, IPPK, IQCE, IQCF1, IQCJ, IQGAP3, IRF2, IRF8, IRGC, IRS4, ISCU, ISL1, ISLR, IST1, ITGA10, ITGA5, ITGAM, ITGAV, ITGB1BP2, ITGB7, ITGBL1,
ITIH1, ITIH5, ITLN2, ITM2B, ITPR1, ITPR2, ITPRID2, ITPRIPL2, IZUMO4, JADE1, JCHAIN, JMJD1C, JMJD6, JMY, JPT1, JRK, JSRP1, JTB, JUP, KALRN, KANK1, KANK3, KANSL1, KANSL3, KASH5,
KATNA1, KATNIP, KAZN, KCNA2, KCNAB1, KCNAB2, KCNE3, KCNE4, KCNF1, KCNJ13, KCNJ14, KCNJ3, KCNJ5-AS1, KCNMB2, KCNRG, KCNT2, KCNU1, KCTD10, KCTD12, KCTD14, KCTD4, KDELR2, KDM1A, KDM4A, KDM4C,
KDM5A, KDM5D, KEAP1, KHDC1L, KHDRBS1, KIAA0232, KIAA1217, KIAA2013, KICS2, KIF11, KIF1A, KIF20A, KIF21A, KIF22, KIF27, KIF5C, KIFAP3, KISS1R, KLB, KLC2, KLC3, KLF1, KLF17, KLF5, KLHL12,
KLHL28, KLHL32, KLHL34, KLHL4, KLK10, KLK11, KLK12, KLK15, KLK3, KLK5, KLK7, KLRD1, KMT5A, KPNA3, KPNA5, KPNA6, KRT12, KRT6C, KRT78, KRTAP12-1, KRTAP12-3, KRTAP12-4, KRTAP26-1, KRTAP5-1, KRTAP5-3,
KRTAP5-8, KRTAP8-1, KRTAP9-9, KSR2, KXD1, L1CAM, L1TD1, LAGE3, LAMA2, LAMA3, LAMC3, LAMP3, LAMTOR4, LAP3, LAPTM4B, LARP1B, LARP4, LARS1, LAS1L, LAT2, LCE1E, LCMT2, LDB1, LDB2, LDHA,
LDHAL6B, LDHC, LDHD, LDLR, LDLRAD4, LEMD1, LENEP, LENG8, LEPR, LETM2, LETMD1, LGALS3, LGALS4, LGR4, LHCGR, LHFPL1, LHFPL7, LHX2, LHX3, LIAT1, LIG4, LILRA3, LILRB5, LIMA1, LIMCH1,
LIMK1, LIMS2, LIN37, LIN7C, LMAN1, LMAN2, LMAN2L, LMBR1L, LMCD1, LMF2, LMNB2, LMO4, LMOD3, LOC100130932, LOC100505478, LOC154872, LOC389493, LOC390595, LOC390940, LOC391322, LOC401387, LOC653486, LOC729020, LONP1, LONP2,
LORICRIN, LPA, LPCAT3, LPIN3, LPP, LRBA, LRIT2, LRIT3, LRP10, LRRC10, LRRC19, LRRC28, LRRC3, LRRC37A3, LRRC37B, LRRC43, LRRC8B, LRRTM4, LRTM2, LSAMP, LSG1, LSM11, LSM12, LSM2, LSM4,
LSMEM1, LTBR, LTK, LTO1, LUC7L3, LUM, LURAP1, LUZP1, LY96, LYAR, LYG2, LYLDT1, LYRM4, LYSMD4, LYZ, LYZL6, LZIC, LZTS1, MACROD2, MAGEB2, MAGED1, MAGEF1, MAGOH, MAIP1, MAJIN,
MAK, MAL2, MAML2, MAMLD1, MAN2C1, MANBAL, MANEAL, MAP10, MAP1LC3A, MAP1LC3B, MAP1LC3C, MAP1S, MAP2K1, MAP2K2, MAP2K6, MAP3K6, MAP3K8, MAP4, MAP4K4, MAP7, MAPDA, MAPK1, MAPK8IP2, MAPK8IP3, MAPKBP1,
MAPRE1, MARF1, MASP2, MAT2B, MATCAP2, MATK, MATR3, MAVS, MB, MBD3L1, MBLAC1, MBNL1, MBNL2, MBOAT4, MC5R, MCAT, MCEMP1, MCF2L2, MCFD2, MCL1, MCM2, MCM5, MCM9, MCMDC2, MCPH1,
MCRS1, MDC1, MDH2, MDM2, MDM4, MDN1, ME3, MEAF6, MECOM, MED1, MED11, MED12, MED14, MED15, MED16, MED18, MED20, MED25, MED26, MEI1, MEIOB, MEN1, MEOX1, MEPCE, MEPE,
METTL16, METTL25, METTL25B, METTL3, METTL6, MFAP2, MFGE8, MFHAS1, MFN1, MGAM, MGAT1, MGAT3, MGAT4B, MGRN1, MGST2, MIA, MIA2, MICOS10, MID1, MID1IP1, MIEN1, MIGA1, MIGA2, MIIP, MINDY1
